Relations of Homo sapiens MRPL32 in MSigDB transcription factor motif sets, through Pathway Commons

MRPL32 has its expression controlled by MAFG; NFE2L2; RFX1.